Familial transthyretin amyloidosis
Homo sapiens, Enrichr library Rare Diseases GeneRIF ARCHS4 Predictions

Set type: genes associated with a disease
Resource: https://www.ncbi.nlm.nih.gov/gene/about-generif

Genes (200):
CA11, CADM4, SLC25A23, SEPTIN5, DLG4, PAQR6, GPRC5B, TEF, KIF3C, TMEM59L, RIMS3, CTIF, SYP, SLC6A17, DNAJB2, SEPTIN4, SLC25A18, GNAO1, PDZD4, NDRG4, YWHAG, LMTK3, PCDHGC5, NCS1, HPCAL4,
VSNL1, CASKIN1, ATP1B2, HCN2, ATP2B3, FAM131B, GAS7, MAPT, CAMK2A, GRIN1, CAMK2B, PPP2R5B, SPRYD3, NRXN2, FBXO2, PRKAR1B, SYT1, MAPK8IP1, NPTXR, UNC13A, CPE, YWHAH, SPTBN4, KCNJ9, TUBB4A,
RAPGEF4, PPFIA3, NCDN, SLC8A2, PNMA8B, NDRG2, SV2A, CNTNAP1, SLC6A1, CLSTN3, SPTAN1, TMEM151A, JPH3, SCN2B, IDS, VAMP2, CALM3, CLIP2, NYAP1, PREPL, GABRD, KCNQ2, ADGRB2, NGEF, NSG2,
PPP2R2C, HPCA, THRA, ENO2, SYN1, SORT1, MAP1A, CDK5R2, CD99L2, SYN2, RAP1GAP, FAM168A, SCAMP5, CALM1, PHF24, APBB1, GABBR1, CHN1, RPH3A, ATP9A, RAB3A, FAM163B, PTGDS, NRGN, STMN3,
PSD, MTURN, B3GAT1, SNAP25, KIF5A, ARHGEF25, DIRAS1, SULT4A1, SYT11, CEND1, DNM1, BSN, CADM3, ATP2B2, KNDC1, CALY, CLIP3, KCNC1, SLC17A7, RUNDC3A, SLC1A2, ADORA1, SLC12A5, AK5, ADAM11,
ASPNAT, STX1B, KCNA2, CCK, ARHGEF4, RAB6B, MAPRE3, LYNX1, GDI1, TMEM151B, DNAJC6, PCSK1N, ATP6V0A1, CPLX1, FBXL16, ABCA2, GALNT17, PLEKHB1, KCNJ4, MTSS2, RASGRF1, PPP3R1, PRKCE, MAPK8IP2, RP5-1187M17.10,
APLP1, KIAA0513, KCNS1, NAPB, FAIM2, STX1A, SEPTIN3, ATP1A3, EPB41L1, APBA1, DKK3, SNPH, IGSF8, KIF1A, LGI3, NDFIP1, TOLLIP, CAMK2N1, ARNT2, SYNGR1, SV2B, STXBP1, SYT7, TMOD2, BCL2L2,
IQSEC3, B4GAT1, CPLX2, TPPP, NPTN, TSPAN7, OLFM1, BRSK1, CNTN1, SLC22A17, DIRAS2, PHYHIP, SERPINI1, GABRA1, ABAT, SEZ6L2, CHRM1, QDPR, SLC6A7, SNCB, CHD5, ADCY1, NRSN2, SNAP91, PACSIN1
